Organism: Mus musculus
Source: Alliance of Genome Resources disease annotations
Evidence codes: IEA electronic annotation

Associated genes (1):
- Ctnnb1 (catenin beta 1): implicated via orthology, IEA based on CTNNB1 (Hsa)

Disease: autosomal dominant intellectual developmental disorder 19
An autosomal dominant intellectual developmental disorder that has material basis in an autosomal dominant mutation of the CTNNB1 gene on chromosome 3p22.1.
Identifier: DOID:0070049
Synonyms: autosomal dominant mental retardation 19; autosomal dominant non-syndromic intellectual disability 19; CTNNB1-RELATED SYNDROMIC INTELLECTUAL DISABILITY; MRD19; NEDSDV; neurodevelopmental disorder with spastic diplegia and visual defects
Parent terms: is a autosomal dominant intellectual developmental disorder
